Organism: Homo sapiens
Source: miEAA, GO Annotations indirect mature

microRNAs (1):
hsa-miR-124-3p

microRNA set: sulfur amino acid biosynthetic process (GO:0000097)
